Organism: Homo sapiens
Source: Enrichr library Rare Diseases AutoRIF Gene Lists
Set type: genes associated with a disease
Resource: https://amp.pharm.mssm.edu/geneshot/

Genes (53):
- MSN (moesin)
- CAVIN4 (caveolae associated protein 4)
- NODAL (nodal growth differentiation factor)
- SCT (secretin)
- ODAM (odontogenic, ameloblast associated)
- MARS1 (methionyl-tRNA synthetase 1)
- RPE65 (retinoid isomerohydrolase RPE65)
- INA (internexin neuronal intermediate filament protein alpha)
- FAS (Fas cell surface death receptor)
- GNE (glucosamine (UDP-N-acetyl)-2-epimerase/N-acetylmannosamine kinase)
- F2 (coagulation factor II, thrombin)
- SELL (selectin L)
- CHEK1 (checkpoint kinase 1)
- CD4 (CD4 molecule)
- SCD (stearoyl-CoA desaturase)
- C2 (complement C2)
- ACE (angiotensin I converting enzyme)
- CDC25A (cell division cycle 25A)
- MAL (mal, T cell differentiation protein (MAL blood group))
- PAM (peptidylglycine alpha-amidating monooxygenase)
- HEXA (hexosaminidase subunit alpha)
- PIP (prolactin induced protein)
- MED15 (mediator complex subunit 15)
- PDF (peptide deformylase, mitochondrial)
- ITPA (inosine triphosphatase)
- TPR (translocated promoter region, nuclear basket protein)
- GALE (UDP-galactose-4-epimerase)
- YWHAB (tyrosine 3-monooxygenase/tryptophan 5-monooxygenase activation protein beta)
- YWHAH (tyrosine 3-monooxygenase/tryptophan 5-monooxygenase activation protein eta)
- POLE (DNA polymerase epsilon, catalytic subunit)
- F3 (coagulation factor III, tissue factor)
- CDC25B (cell division cycle 25B)
- CBLIF (cobalamin binding intrinsic factor)
- HGF (hepatocyte growth factor)
- GLA (galactosidase alpha)
- CDC25C (cell division cycle 25C)
- COIL (coilin)
- PALM (paralemmin)
- CD14 (CD14 molecule)
- CHAD (chondroadherin)
- OSCAR (osteoclast associated Ig-like receptor)
- FLII (FLII actin remodeling protein)
- PAX6 (paired box 6)
- RPE (ribulose-5-phosphate-3-epimerase)
- CETP (cholesteryl ester transfer protein)
- ERG (ETS transcription factor ERG)
- MBP (myelin basic protein)
- LAT (linker for activation of T cells)
- HPS3 (HPS3 biogenesis of lysosomal organelles complex 2 subunit 1)
- NOS3 (nitric oxide synthase 3)
- TYR (tyrosinase)
- GAL (galanin and GMAP prepropeptide)
- TRIO (trio Rho guanine nucleotide exchange factor)

Set: Pinta
